15843827-TableS7
Homo sapiens, Harmonizome dataset GeneSigDB Published Gene Signatures

Study: PMID:15843827
Link: http://genesigdb.org/genesigdb/signaturedetail.jsp?signatureId=15843827-TableS7
Set type: PubMedID
Association: gene-PubMedID associations by PubMedID of publication reporting gene signature
Measurement: association by data aggregation

Genes (88):
- KPNA2 (karyopherin subunit alpha 2)
- ZMYND8 (zinc finger MYND-type containing 8)
- SNX2 (sorting nexin 2)
- RBMS1 (RNA binding motif single stranded interacting protein 1)
- PLCG2 (phospholipase C gamma 2)
- CCDC50 (coiled-coil domain containing 50)
- GATA3 (GATA binding protein 3)
- PLEKHA5 (pleckstrin homology domain containing A5)
- IRF4 (interferon regulatory factor 4)
- FHL1 (four and a half LIM domains 1)
- RNASET2 (ribonuclease T2)
- LRRC8C (leucine rich repeat containing 8 VRAC subunit C)
- ARRDC2 (arrestin domain containing 2)
- LCK (LCK proto-oncogene, Src family tyrosine kinase)
- MYH11 (myosin heavy chain 11)
- COQ8A (coenzyme Q8A)
- DGKD (diacylglycerol kinase delta)
- TMEM59 (transmembrane protein 59)
- RPL35A (ribosomal protein L35a)
- MAPRE1 (microtubule associated protein RP/EB family member 1)
- YPEL3 (yippee like 3)
- CDKN1A (cyclin dependent kinase inhibitor 1A)
- COPS3 (COP9 signalosome subunit 3)
- TMX4 (thioredoxin related transmembrane protein 4)
- HLA-DQA2 (major histocompatibility complex, class II, DQ alpha 2)
- ATF5 (activating transcription factor 5)
- ACTA2 (actin alpha 2, smooth muscle)
- CD3G (CD3 gamma subunit of T-cell receptor complex)
- TLE4 (TLE family member 4, transcriptional corepressor)
- GRAP2 (GRB2 related adaptor protein 2)
- PRDX1 (peroxiredoxin 1)
- GPX4 (glutathione peroxidase 4)
- PLK1 (polo like kinase 1)
- CEP55 (centrosomal protein 55)
- THAP12 (THAP domain containing 12)
- SCARB1 (scavenger receptor class B member 1)
- H2AZ1 (H2A.Z variant histone 1)
- NFIX (nuclear factor I X)
- TSC22D3 (TSC22 domain family member 3)
- ASF1A (anti-silencing function 1A histone chaperone)
- PDE4B (phosphodiesterase 4B)
- RPS28 (ribosomal protein S28)
- RPL7A (ribosomal protein L7a)
- FOXO1 (forkhead box O1)
- CNEP1R1 (CTD nuclear envelope phosphatase 1 regulatory subunit 1)
- AMH (anti-Mullerian hormone)
- PIK3AP1 (phosphoinositide-3-kinase adaptor protein 1)
- HDAC1 (histone deacetylase 1)
- RHOH (ras homolog family member H)
- HLA-DMA (major histocompatibility complex, class II, DM alpha)
- NCF4 (neutrophil cytosolic factor 4)
- TGIF2 (TGFB induced factor homeobox 2)
- EXOSC9 (exosome component 9)
- DLGAP5 (DLG associated protein 5)
- CD81 (CD81 molecule)
- KCTD9 (potassium channel tetramerization domain containing 9)
- RAD21 (RAD21 cohesin complex component)
- TYRP1 (tyrosinase related protein 1)
- HIRA (histone cell cycle regulator)
- LRIG1 (leucine rich repeats and immunoglobulin like domains 1)
- FXYD2 (FXYD domain containing ion transport regulator 2)
- HNRNPLL (heterogeneous nuclear ribonucleoprotein L like)
- IL7R (interleukin 7 receptor)
- KCNMB1 (potassium calcium-activated channel subfamily M regulatory beta subunit 1)
- MELK (maternal embryonic leucine zipper kinase)
- RERE (arginine-glutamic acid dipeptide repeats)
- IGLL1 (immunoglobulin lambda like polypeptide 1)
- VCL (vinculin)
- AURKA (aurora kinase A)
- PAX5 (paired box 5)
- DIPK1B (divergent protein kinase domain 1B)
- SERPINB1 (serpin family B member 1)
- STOX1 (storkhead box 1)
- CSRNP2 (cysteine and serine rich nuclear protein 2)
- RPS5 (ribosomal protein S5)
- IGHM (immunoglobulin heavy constant mu)
- OSTM1 (osteoclastogenesis associated transmembrane protein 1)
- CHD7 (chromodomain helicase DNA binding protein 7)
- CD79A (CD79a molecule)
- STRBP (spermatid perinuclear RNA binding protein)
- SGMS1 (sphingomyelin synthase 1)
- RILP (Rab interacting lysosomal protein)
- KIF20B (kinesin family member 20B)
- UBE2E1 (ubiquitin conjugating enzyme E2 E1)
- CREBBP (CREB binding lysine acetyltransferase)
- SWAP70 (switching B cell complex subunit SWAP70)
- LAPTM4A (lysosomal protein transmembrane 4 alpha)
- RPL12 (ribosomal protein L12)
